# Inositol Phosphate Metabolism

Organism: Homo sapiens
Source: PathWhiz, Enrichment Map gene sets

Genes (4):
- INM1
- ARG82
- INP51
- IPPK (inositol-pentakisphosphate 2-kinase)

Identifier: PW002495
